Organism: Mus musculus
Source: miEAA, NPInter mature

microRNAs (5):
mmu-miR-882, mmu-miR-185-5p, mmu-miR-184-3p, mmu-miR-3473a, mmu-miR-1197-3p

microRNA set: Evi5
